culture medium
Homo sapiens, Harmonizome dataset TISSUES Text-mining Tissue Protein Expression Evidence Scores

A substance, either solid or liquid, used for the cultivation, isolation, identification, or storage of microorganisms. (BRENDA Tissue and Enzyme Source Ontology, BTO_0000316)

Set type: tissue
Association: protein-tissue associations from automated text-mining of biomedical literature
Measurement: association by text-mining

Genes (1650):
INS ALB MGAM FN1 TF IGF1 FGF2 TGFB1 ALPL ALPP ALPG DNAH8 FOS CAT IL1B CSN1S1 TNF NGF SOD2 TH PLG GNRH1 PRL CSF2 POMC
FGF1 IL2 MMP2 IL6 CD34 MSLNL ACAN DECR1 CALM1 CALM3 CALM2 IL1A BGLAP LYZ TAC1 GCG PTH TSPO MMP9 SST ACP3 CASP3 IL3 GLB1 MMP1
TIMP1 GLUL ESR1 ACHE MEA1 CHAT TRH GUSB BMP2 BDNF GFER PLA2G1B NES ODC1 CALCA VEGFA CD44 CRH AKT1 NPY PLAT MMP3 PLAU SPP1 NOTCH1
GAPDH LPL KNG1 APOE EDN1 RUNX2 THY1 ACE DHFR G6PD ANXA5 TIMP2 IGFBP3 CALB1 F2 CD4 NPS APOB PTGS2 CXCL8 THPO NTS CCK HK1 PVALB
PCNA PDGFB JUN FTH1 LPA GPX1 LEP AR VWF ICAM1 PKM CBS PROM1 TGFB2 CCL2 PGF FTL MMP13 MRAP GPX4 BAX GPX5 TFRC TP53 NANOG
GDNF MDH1 AVP LTF AFP RNASEH2A MDH2 PKLR NOS3 ABHD14A F8 TYR NEFM SERPINE1 IGFBP2 ADA GAD2 BMP4 LRBA SEBOX PYGB PYGL GFAP DCN VIP
PYGM DNTT ITGA2 IGF2 HSD3B1 SOX9 NT5E COL1A2 IFNA1 EGFR TGFB3 HBA2 HSPA4 AKR1B1 NPPA HPRT1 GAL CALB2 APOA1 PPARG PDYN NCAM1 HBA1 IGFBP1 ENO2
HMGCR INSR CA2 ACTG1 MMD PTHLH BGN ADCY2 FGF7 REN IBSP ACTB FLT3 CDH1 GLS2 KITLG SP7 IL4 PGR EPO DBH CTSB GJA1 ATP11A CTSD
MAP2 MAPT TAT GLS BMP7 HRAS CLEC2B TNFRSF11B NR3C1 PFKM LPO ENGASE PC TG IVL IGFBP5 TNC CLEC3A CNTF IDH2 MMUT HTR1A COL18A1 MUC5B BCS1L
GSR GHRH EDNRA SHH GPI MYOG CD79A MYOD1 GRP CLEC10A ATP12A ATP4A NTF3 STAT3 TRIM37 HSPD1 F3 LAP3 TXN FLT1 OPRM1 NME2 CCN2 VCL GOT2
VCAM1 CYP2B6 CRP SOX2 PENK ACO2 NPR1 FGF4 TREH MIXL1 NME1-NME2 GALK1 NOG ELN SPARC VCAN CNTN5 GSTA1 GUCY2C LDLR NEFH AAAS LALBA MPO ABCB1
MMP14 TYMS GSTA4 NOC2L ELANE MGP CCND1 GSTA2 ISYNA1 ASRGL1 SDC2 CD86 GSTA3 SRC FST DRD2 HBEGF WNT3A FUT4 OXTR HGF APP NOS2 GGT1 CS
MET MCM8 CD83 FURIN ESR2 TJP1 LOX HPR SHMT2 ACSS2 GCK RHO PARP1 PGK1 PTGDS CXCL12 IGHV3-30 CNR1 MTOR CBARP M6PR BCL2L1 PPAN OTC SLC2A1
IGFBP4 CSH2 MB BCHE ERVW-1 DCXR ASNS CSN2 CSH1 SLC17A6 KRT18 PDGFA MAPK8 GAD1 OGDH MANBA GOT1 SYP ERBB2 MBP GML COL2A1 COMP PAX6 ADM
CTSS SERPINC1 HIF1A LHB ADH5 CYP1A1 MMP7 DSPP APRT SMUG1 FASN KDR SPTA1 SMAD2 LIF AREG GALE CP PAH TLR4 ITGAM PNMT CDIPT NGFR IGF1R
MPI PNMA2 FBP1 CREB1 GAST GABBR1 MCAM ACR MAPK14 GRM2 IFNB1 MAPK3 CTSC IL10 SELE CDH5 SERPINE2 PGRMC1 THBS1 ENTPD2 DDC LHX6 NDUFAB1 HPX OCLN
AGT CASP9 P4HTM MARCHF7 CD38 ADAMTS5 FASLG TRPV1 HLA-G HAL HMOX1 CSF1 RBFOX3 COL1A1 CHRNA4 RGMA HAS2 SLC6A4 PRODH KIR2DL3 GALC ADK HP LAX1 CASP8
CD80 PPA1 TIMP3 INF2 ST8SIA2 TSKU CMA1 GRM5 SCARB1 ALLC TES HCRT B2M ABCG2 RPE65 EGR1 DMRTA1 FGFR2 STAR PNLIP TMPRSS15 MME SHBG SHMT1 CDH2
PNP POLA1 LDHA KRAS IGFBP6 GDF5 TTR PI3 ITGA2B CD68 NKX2-1 IGF2R HAS1 F2R CA1 IVD TNFSF13B KIR2DL1 MTO1 SERPINA4 GH1 CA3 IFI30 TUBA1A STX2
TAGLN FBN1 ANGPT1 KRT3 IL2RA ABCA1 LEPR CTRL MYC BCL2 KRT19 FOSB ADAMTS4 ADCYAP1 KLK3 COMT UGP2 PCLAF KIN EIF2AK3 NID1 TFPI CD40 HPSE LGALS1
MYF5 SLC8A1 OTP TNFSF11 CCL3 IRS1 NTF4 GATA4 FSHR CDK2 EDN3 FLG BTC FGF8 HSD11B2 KMT2A CTSK CDKN1A FGFR1 KLF4 CARD17P SLC2A2 HACL2 HMGB1 MGAT5
OVGP1 AHSG IDO1 CSF1R CHGA SRGN SERPINB6 DHODH PHF12 CD33 HLCS TPI1 CYP19A1 APOA2 GDF9 POR MMP8 RPS6 PIK3C2A PPY SKAP2 GRM1 ANPEP GLG1 CHD4
PDS5B DIABLO NFKBIA CRHR1 ACLY TKT COL10A1 PRNP CA4 SNHG12 ACTA1 SLC6A7 CALR CASR SLURP1 FES GRIA1 ATP2C1 ARSH LIPE GHRL TNFRSF1A LDHAL6A CA7 HDC
ATIC LUM ISL1 ACKR1 CTSL PTGIR CDKN2A PORCN DLL1 MPL TGM1 GHR TBX1 BMP6 HLA-B JAK2 P4HB CNOT2 P2RX7 SDF4 CORT CXCL10 XDH MYLK MAP4
NPPC FOLR2 PPIG CAST MTR IL1RN TMEM11 GPD1 REL CLPP HAS3 PTGS1 COX5A AP2M1 B3GAT1 ADAMTS3 MIF SCD ASS1 PTGES FABP4 OSM HSP90AA1 HEXD RPS6KB1
CST3 PAPSS1 CD19 SLK CTH NRG1 PTGDR RAD52 SLC25A3 LDHB GSAP MMP12 AP1M2 BCKDHA RB1 HLA-A CGA GRIN2B CA5A LGALS3BP EDA CD248 ADORA1 ADAM17 GALM
AZU1 FOLR1 CTSG CYP2E1 SLC17A7 PF4 CARTPT ITGB1 P2RY2 HNMT MBTPS1 TNNT2 DNM2 TPH1 PRDX5 KERA HSPA9 KRT8 F9 MNX1 CYCS TACR1 PIRT HLA-C AHR
TECTA PSMC6 OXT CYP1A2 ZHX2 RNASE1 CHKA GGT2P HTR3A MFGE8 IFNG PTH2 ACAA1 CSN3 LPP B4GALNT2 AGPS PDXK EIF4G2 PCK2 CANX LCT TAP1 CLPX GOLPH3
DKK1 SERPINB2 PYY CFD CR1 WNK1 CEL ACAA2 CD9 MGAT4C PPARA CAND2 SREBF1 IL5 SAA1 TGOLN2 NQO1 AOC3 IDNK PRG4 TNFRSF11A CFB PLIN1 C3 TERT
CD5 PRRC2A AMD1 PRTN3 LCAT SERPINA1 PPBP GAP43 KLK11 DERA MYH11 PTCH1 PYCR1 BMP1 ERF BMPR2 SERPINF2 TNFSF10 RGN ATN1 SYN1 TPO PRLR PCK1 ME3
CA13 RYR1 NIT1 STC1 CXCL1 ME2 LATS1 TOP1 CD36 ENO1 LGALS3 GYPE TYMP TCN2 HK2 RELN PRF1 EN1 H2AX C5AR1 TGM6 CRYGS CNOT8 STX1A SERPINB1
PROS1 APEH FMOD LTA KRT14 SLC25A20 GADD45G STX8 SELENOS TNNI3 FBLL1 CLEC3B CETP COLEC12 H2AC20 H2AC18 H2AC19 DSP HPD GK GSS STAT1 FDFT1 FEN1 SNRNP40
SMAD3 CAV1 PER2 CRYZ TGFBR2 AMH CYP7A1 AGER CHRM2 GSTM1 ME1 CXCR4 LARS1 ZFYVE1 GCH1 KRT10 AGRP TPM1 SAMHD1 PTN ANXA1 PDGFRB BANF1 SELP XYLB
SCARB2 FECH KLK15 IL11 SOX17 PPP1R12A TGFBR1 DPP4 SRM CDK4 CFTR CHPF GSK3B PCSK9 ANXA2 UTS2 CYP3A4 DAD1 THBD CA14 CD40LG SDS DTNA CDON DAO
INA ITGB3 LRP5 GORASP2 KRT9 MTSS1 CYB5A BIRC5 IL4I1 CD7 CCNB1 UBR5 CA5B MOGS ALAD VIM IARS1 MUC1 INHA ANG SLC6A6 EMX2 PPP1R17 IDH3B HBE1
WNT1 ARSA USP21 HDAC9 ERBB4 DES OLIG2 BACE1 MAOB GALT CCL5 BCL2L11 GLI1 CPSF4 GRIN2A MSX1 F7 CA8 DNASE1 ADCY10 APOC2 TLR2 G6PC1 PTGER4 MLX
CA9 SDC1 CA6 GC MYH6 CLPS FGF5 SUMF2 ADORA2A PDSS1 SQLE FBL SERPINB8 KRT7 ADCY1 NPL DLX5 FLNA ENPP2 FOXM1 C1S MAOA ZKSCAN5 PISD PLA2G2A
HSD17B1P1 PAPPA WNT5A SI NRAS HTRA1 CCKBR CAMP ITGA5 CA10 CPB1 CDSN F12 SMTN TALDO1 SIRT1 ALAS1 SETD1A IFNA2 CSF3 TST SLC25A16 GBA1 HAND2 CFH
FADS2 CD63 TOX TDO2 HAND1 GSN SERPINH1 CFL1 COG2 H3-3B H3-3A ACER3 APOC3 CD59 NAA10 LMAN1 H3-7 RBP3 SLC17A5 PAM PER1 RNGTT ATP5F1E PNOC CDK1
FBXO17 LAMB2 SERPIND1 GSTP1 NTSR1 FDX1 HGS ADCY9 PRSS3 ADSS2 UBA52 RETN NDUFA5 LCTL PTPA CASK NTRK1 FBXL20 GNA15 ECE1 YME1L1 SMAD4 VDR AHCY CXCL5
FGF9 RLBP1 EPHX1 SCN10A SDSL TBK1 GNA11 GPLD1 HSD17B6 GALP FRY PON1 TMEM131 EHMT1 IGFBP7 POU5F1 HMGA2 SLC1A2 REXO2 ADAM10 MDK CAPN2 USP24 KRT1 CA12
PTPRC SOCS2 ERG FGD1 MTHFR RBP1 HADH ADCY3 RAC3 SFTPC KLHL27 CCKAR PIR NOS1 HRH1 IRF6 POLI MRPL58 SCN2A ERBB3 FOXA2 RHAG PTGIS ADCY7 PHGDH
IGLL5 TBP CD69 SCG2 SLC6A1 DDIT3 GP2 NMS ABAT PCSK6 PNPT1 CAMK2G FGF10 RAC1 IDH1 HOPX CHRFAM7A SMPD1 PTPN3 EREG CRYGD HPGDS DEFB4A ADCY4 IAPP
TSHR IDH3G PAX3 FCGR1A SLC38A2 CTSA AGTR1 SRPX2 CCR5 LY96 GSTM2 TGFBI RET NR3C2 ATR CCL13 CAPNS1 LDHAL6B TPT1 HEXA MLYCD LCK LIPC NME3 C1QTNF5
TXNL4B SAG PTPN11 NAGA MEP1A ASL LAMP1 RICTOR GRIA4 ADCY5 FUT2 UPRT ATM MAG NEUROD1 UCN PTDSS1 CAPN1 ITGAL IDH3A IHH VARS1 CLDN1 ARHGEF12 CBL
ADSL ARHGEF1 ISM1 VEGFC PTH1R CRHR2 MTHFD1L FADS1 ITPR1 AMELX CDKN1B CLDN7 NMU SUOX TGFA OAT PTEN TCEA1 SLC1A3 LHCGR HES3 PSMB1 SERPINA2 AMELY MMP10
DLST NLN RNASE3 NME4 MSX2 MN1 DCT CD24 PDGFRA AANAT CDC14A SFRP1 POU5F1B SRR PTPRD ASMT NAGS KRT86 SPG7 UCP2 ADRA1D AKAP13 GREM2 LOXL3 TRNAU1AP
SERPINA6 EN2 LGALS7 IL7 MYB ITPR3 HSPA1A RAB8A MYBL1 SLC4A1 HNF4A MYOC PAOX CALCOCO2 PSEN1 UGT1A1 MUC2 DCPS PRSS1 IDE APOH IL31RA MKI67 MON1A CNTN2
MTTP HDAC4 ASCL1 KAT2B ACSL1 DHX9 DHRS9 BBS2 PTPN12 EPOR HDGF CNTN3 BSG SARS1 AURKA TRPC3 TCHH AGA EIF4EBP1 GJB1 KARS1 PCYT1A PEPD RBKS WNT11
GNAS PGD DAND5 GH2 FBN2 CR2 EDNRB NMT1 ZP3 NPB ACD PAX7 ATP5IF1 TCF4 MRC1 MMP25 EIF2AK4 PLA2G10 CDA FOLH1 ARPP21 COL8A2 DLX1 CPE SCG5
MAP1B NUTF2 GP1BA CYP20A1 AQP1 KDELR1 ATP5PO LDHC GAS6 PDPN BLVRB MCRIP2 DPAGT1 TSHB CKM NFAT5 MEF2C LTBP1 GNPDA1 HMBS DNMT1 SMAD7 GLDC FOXG1 CNP
ADRB2 ADCY8 CALD1 ST6GAL1 UMOD MX1 RNASET2 HSF4 UCP1 MTAP SHC2 SUB1 SH3BP5 SOD3 NDUFA1 MSH6 AMBP IMMT ABCC3 FPGS CFI MVD CCR2 PRDX6 EIF2S1
HSP90B1 SPAM1 AOC2 NBL1 PRPS1 NOVA2 MPIG6B PGRMC2 CYP51A1 PLA2G4A MSTN HADHA NRP1 PSENEN ACTA2 OLR1 ADAMTS1 IFITM2 ADCY6 EPGN F2RL1 SOX1 F5 AIF1 FAM20C
CCL20 ZMPSTE24 CXCL9 MICOS13 EFS NCOA1 ABCC1 PLCG1 TFG NDUFB9 MARS1 CYLD JAG1 SLPI S100B PCYT1B HBB SRMS PIGR IL18 NOX4 CABIN1 PLA2G6 LBR HYI
AK1 WT1 SLC5A5 NKX2-2 CYP11B2 SERPINA7 TIA1 FSCN1 A4GALT SRY WARS1 TBR1 NRL RIDA RHD BMP15 CXCR2 MEP1B SMARCA2 MYD88 ZBTB48 GIN1 TNFRSF1B TEAD2 PGAM1
CYP27A1 FOXP3 TRPV4 GLYAT HFE SORL1 KCNA1 ASGR1 FGF23 JMJD6 CCDC34 IMPA1 GZMB IL15 RPIA EXOC3 GMPR EPHA4 MT2A MORF4 TARS1 OPRL1 B4GALT6 NBPF10 EXO1
CARD16 TLR3 HYAL2 ESAM PCBP4 KYNU PIDD1 RBP2 HAMP NAAA TRPC7 HSPE1 SREBF2 GAA GPANK1 SRI SCP2 CCN1 CRABP2 H4C3 H4C2 H4C1 H4C6 H4C5 H4C4
H4C12 H4C11 H4C9 H4C8 MFAP2 H4C15 H4C14 UAP1 A1CF UGT1A10 TECR NTN1 GANC UGT1A8 AMY2A H4C13 HSF1 H4C16 GLO1 CPN1 OGN ENPP1 ALOX5 FFAR1 CD99
EEF1A1 ATL2 KCNK2 MEGF6 PANX1 COPB1 UGT1A9 PSMA7 SLC75A1 MMP11 HES5 HSFX2 HSFX1 UCN3 ITGA4 PROK2 HVCN1 TMEM245 GFRA1 LGALS4 LOXL2 PHEX HPGD MAF SLC7A11
GYPC UGT1A7 MT3 SHKBP1 EPHB2 CD81 DLD LORICRIN PCSK7 MARCKS NPTXR SEMA3A ADRA2A FXN SP6 GSTT4 IL6R ITGA6 GSTT1 CBLIF CYP1B1 LRG1 HSD17B1 RCN1 CLU
SLC5A7 DMP1 COL3A1 AQP3 NPTN KRT15 CLCN3 PPIL2 DPYS BMI1 EPHB3 COL8A1 DCTD ARC CRAT PAEP GSX2 PLAC8 ACRV1 NOTUM SELL MTDH HYAL1 SPINK1 ALK
SULT2A1 NPC1 ATP6V0A2 SLC32A1 BCR COASY EMP1 HSPA1B DCK OPRK1 GYPA ARSB MSH2 HSPA8 BMPR1A SSTR2 C1R RAB1B SRF WIPF2 CADM1 UGT1A5 APOLD1 POLE SAR1A
BECN1 UGT1A4 CES1 RPS19 TYRO3 EIF3A HMX1 SNRPA TGM2 DLK1 GCNT1 SLC18A2 SCO1 NHS IFT122 CPS1 SORD HDAC11 OCM2 PEBP1 CLNK CDK5 GDF6 TKFC UGCG
KLKB1 MLN RARS1 ZFPM1 LMNA PRKAR1A AIRE NR0B1 OCM GP5 ALPI PDE4A GRN UGT1A6 LCN2 PLOD1 SPHK1 PTPN1 FTO KISS1R MAP9 CYP11A1 SLC1A5 GCNT4 PDP1
ATF3 MATK LCMT2 ECI1 KCNA2 CDK6 GCNT2 PPT1 SDHA ABCC2 GADD45A ERCC2 DHRS2 ZNF35 NF1 ELAVL3 ECM2 CST4 ATP6V0A1 TRPM7 CENPV OSTC STIM1 ATP7A SLC17A8
DGAT1 SLC16A4 SOCS3 AIFM1 LHX5 TIMP4 THRA ASGR2 HEY1 CKAP2 S100A4 CALCR KRT13 PHB1 BPGM APLP2 RRM1 VIPR1 IL13 ISCU GDF15 AMT CPA2 BTNL2 FBXO31
